# negative regulation of neuronal action potential

Organism: Gallus gallus
Source: Gene Ontology annotations
Aspect: biological process
Evidence codes: IEA electronic annotation

Any process that stops, prevents or reduces the frequency, rate or extent of neuronal action potential.

Genes annotated directly (1):
- NPY2R (neuropeptide Y receptor Y2): involved in, IEA

Identifier: GO:1904456
Synonyms: down regulation of neuronal action potential; down-regulation of neuronal action potential; downregulation of neuronal action potential
Parent terms: is a negative regulation of action potential; is a negative regulation of transmission of nerve impulse; is a regulation of neuronal action potential
Regulates: negatively regulates neuronal action potential
